# nucleotide-excision repair DNA duplex unwinding

Organism: Homo sapiens
Source: miEAA, miRPathDB GO Biological process mature

microRNAs (5):
- hsa-miR-454-3p
- hsa-miR-4295
- hsa-miR-301b-3p
- hsa-miR-130a-3p
- hsa-miR-106a-5p
